Organism: Rattus norvegicus
Source: Gene Ontology annotations
Aspect: biological process
Evidence codes: IEA electronic annotation; ISO sequence orthology; ISS sequence or structural similarity

Genes annotated directly (6):
- Ext1 (exostosin glycosyltransferase 1): acts upstream of or within, ISO | acts upstream of or within positive effect, ISO
- Lmbrd1 (LMBR1 domain containing 1): involved in, ISS; ISO
- Mesp1 (mesoderm posterior bHLH transcription factor 1): involved in, IEA; ISO
- Nr4a3 (nuclear receptor subfamily 4, group A, member 3): involved in, ISS; ISO
- Tcf3 (transcription factor 3): involved in, ISO
- Zic3 (Zic family zinc finger 3): involved in, ISO

Genes annotated directly: acts upstream of or within, ISO (25):
Cables2 Dld Smad4 Smad2 Syf2 Arid1a Srf Acvr1 Tp53 Htt Armc5 Ric8a Hira Cripto Nodal Rps6 Rbm14 Txnrd1 Tgfbr2 Arfrp1 Mixl1 Cer1 Cul3 Sox17 Smad3

Further genes annotated to more specific terms (145):
- Acvr2a (activin A receptor type 2A)
- Acvr2b (activin A receptor type 2B)
- Ahdc1 (AT hook, DNA binding motif, containing 1)
- Amot (angiomotin)
- Apela (apelin receptor early endogenous ligand)
- Atoh8 (atonal bHLH transcription factor 8)
- Axin1 (axin 1)
- Bmp4 (bone morphogenetic protein 4)
- Bmp7 (bone morphogenetic protein 7)
- Bmpr1a (bone morphogenetic protein receptor type 1A)
- Bmpr2 (bone morphogenetic protein receptor type 2)
- Brd3 (bromodomain containing 3)
- Cdc73 (cell division cycle 73)
- Chrd (chordin)
- Col11a1 (collagen type XI alpha 1 chain)
- Col12a1 (collagen type XII alpha 1 chain)
- Col4a2 (collagen type IV alpha 2 chain)
- Col6a1 (collagen type VI alpha 1 chain)
- Col7a1 (collagen type VII alpha 1 chain)
- Col8a1 (collagen type VIII alpha 1 chain)
- Crb2 (crumbs cell polarity complex component 2)
- Ctnnb1 (catenin beta 1)
- Ctr9 (CTR9 component of Paf1/RNA polymerase II complex)
- Dact1 (dishevelled-binding antagonist of beta-catenin 1)
- Dkk1 (dickkopf WNT signaling pathway inhibitor 1)
- Dusp1 (dual specificity phosphatase 1)
- Dusp4 (dual specificity phosphatase 4)
- Dusp5 (dual specificity phosphatase 5)
- Dvl1 (dishevelled segment polarity protein 1)
- Dvl2 (dishevelled segment polarity protein 2)
- Ecsit (ECSIT signaling integrator)
- Elf5 (E74 like ETS transcription factor 5)
- Eomes (eomesodermin)
- Epb41l5 (erythrocyte membrane protein band 4.1 like 5)
- Epha2 (Eph receptor A2)
- Ets2 (ETS proto-oncogene 2, transcription factor)
- Etv2 (ETS variant transcription factor 2)
- Exoc4 (exocyst complex component 4)
- Ext2 (exostosin glycosyltransferase 2)
- Eya1 (EYA transcriptional coactivator and phosphatase 1)
- Fgf8 (fibroblast growth factor 8)
- Fgfr2 (fibroblast growth factor receptor 2)
- Fn1 (fibronectin 1)
- Foxa2 (forkhead box A2)
- Foxc1 (forkhead box C1)
- Foxc2 (forkhead box C2)
- Foxf1 (forkhead box F1)
- Frs2 (fibroblast growth factor receptor substrate 2)
- Gata4 (GATA binding protein 4)
- Gata6 (GATA binding protein 6)
- Gdf3 (growth differentiation factor 3)
- Gpc3 (glypican 3)
- Gpi (glucose-6-phosphate isomerase)
- Hand1 (heart and neural crest derivatives expressed 1)
- Hhex (hematopoietically expressed homeobox)
- Hmga2 (high mobility group AT-hook 2)
- Hnf1a (HNF1 homeobox A)
- Hnf1b (HNF1 homeobox B)
- Hoxa11 (homeobox A11)
- Hsbp1 (heat shock factor binding protein 1)
- Inhba (inhibin subunit beta A)
- Itga2 (integrin subunit alpha 2)
- Itga3 (integrin subunit alpha 3)
- Itga4 (integrin subunit alpha 4)
- Itga5 (integrin subunit alpha 5)
- Itga7 (integrin subunit alpha 7)
- Itga8 (integrin subunit alpha 8)
- Itgav (integrin subunit alpha V)
- Itgb1 (integrin subunit beta 1)
- Itgb2 (integrin subunit beta 2)
- Itgb3 (integrin subunit beta 3)
- Itgb4 (integrin subunit beta 4)
- Itgb5 (integrin subunit beta 5)
- Kdm6a (lysine demethylase 6A)
- Kdm6b (lysine demethylase 6B)
- Kif16b (kinesin family member 16B)
- Lama3 (laminin subunit alpha 3)
- Lamb1 (laminin subunit beta 1)
- Lamb3 (laminin subunit beta 3)
- Ldb1 (LIM domain binding 1)
- Lef1 (lymphoid enhancer binding factor 1)
- Lefty1 (left right determination factor 1)
- Leo1 (LEO1 component of Paf1/RNA polymerase II complex)
- Lhx1 (LIM homeobox 1)
- Lrp5 (LDL receptor related protein 5)
- Lrp6 (LDL receptor related protein 6)
- Macf1 (microtubule-actin crosslinking factor 1)
- Megf8 (multiple EGF-like-domains 8)
- Mir145 (microRNA 145)
- Mmp14 (matrix metallopeptidase 14)
- Mmp15 (matrix metallopeptidase 15)
- Mmp2 (matrix metallopeptidase 2)
- Mmp8 (matrix metallopeptidase 8)
- Mmp9 (matrix metallopeptidase 9)
- Msgn1 (mesogenin 1)
- Nanog (Nanog homeobox)
- Nat8 (N-acetyltransferase 8)
- Nat8b (N-acetyltransferase 8B)
- Nat8f1 (N-acetyltransferase 8 (GCN5-related) family member 1)
- Nat8f3 (N-acetyltransferase 8 (GCN5-related) family member 3)
- Nat8f5 (N-acetyltransferase 8 (GCN5-related) family member 5)
- Nckap1 (NCK-associated protein 1)
- Nf2 (NF2, moesin-ezrin-radixin like (MERLIN) tumor suppressor)
- Nog (noggin)
- Nphp3 (nephrocystin 3)
- Nsd1 (nuclear receptor binding SET domain protein 1)
- Otx2 (orthodenticle homeobox 2)
- Paf1 (PAF1 component of Paf1/RNA polymerase II complex)
- Pax2 (paired box 2)
- Plpp3 (phospholipid phosphatase 3)
- Pofut2 (protein O-fucosyltransferase 2)
- Pou5f1 (POU class 5 homeobox 1)
- Prickle1 (prickle planar cell polarity protein 1)
- Prkaca (protein kinase cAMP-activated catalytic subunit alpha)
- Prkar1a (protein kinase cAMP-dependent type I regulatory subunit alpha)
- Rnf2 (ring finger protein 2)
- Rtf1 (Rtf1, Paf1/RNA polymerase II complex component, homolog (S. cerevisiae))
- Scx (scleraxis bHLH transcription factor)
- Setd2 (SET domain containing 2, histone lysine methyltransferase)
- Sfrp1 (secreted frizzled-related protein 1)
- Six2 (SIX homeobox 2)
- Smad1 (SMAD family member 1)
- Snai1 (snail family transcriptional repressor 1)
- Sox2 (SRY-box transcription factor 2)
- Sox7 (SRY-box transcription factor 7)
- Taf10 (TATA-box binding protein associated factor 10)
- Tal1 (TAL bHLH transcription factor 1, erythroid differentiation factor)
- Tasor (transcription activation suppressor)
- Tbx6 (T-box transcription factor 6)
- Tbxt (T-box transcription factor T)
- Tenm4 (teneurin transmembrane protein 4)
- Tlx2 (T-cell leukemia homeobox 2)
- Tnrc6c (trinucleotide repeat containing adaptor 6C)
- Twsg1
- Ugdh (UDP-glucose 6-dehydrogenase)
- Vangl2 (VANGL planar cell polarity protein 2)
- Vtn (vitronectin)
- Wls (Wnt ligand secretion mediator)
- Wnt11 (Wnt family member 11)
- Wnt3 (Wnt family member 3)
- Wnt3a (Wnt family member 3A)
- Wnt5a (Wnt family member 5A)
- Zbtb17 (zinc finger and BTB domain containing 17)
- Zfp568 (zinc finger protein 568)
- Zfp84 (zinc finger protein 84)

GO term: gastrulation
A complex and coordinated series of cellular movements that occurs at the end of cleavage during embryonic development of most animals. The details of gastrulation vary from species to species, but usually result in the formation of the three primary germ layers, ectoderm, mesoderm and endoderm.
Identifier: GO:0007369
Parent terms: is a embryonic morphogenesis
Child terms with annotated genes: gastrulation with mouth forming second (37); formation of primary germ layer (122); cell migration involved in gastrulation (17); convergent extension involved in gastrulation (7); mesodermal to mesenchymal transition involved in gastrulation (3); cell-cell adhesion involved in gastrulation (1); mesendoderm migration (1)
